Set: neutrophil chemotaxis (GO:0030593)
Species: Danio rerio
Database: FishEnrichr library GO Biological Process GeneRIF Predicted zscore
Set type: genes predicted for the term from their co-expression with genes already linked to it

Genes (59):
fgf23, mmp25b, tfpi2, avpr1ab, reep6, xbp1, cebp1, scinlb, spi1b, elovl5, mul2, mpx, egfra, dnaaf11, mthfd1a, twsg1a, crispld2, cxcr4b, LOC100149700, ly86, mtf1, gdnfa, pth4, scube1, pth1b,
pax3b, nr5a1a, cyp21a2, tgfb1a, gcgrb, tnfrsf1a, asic1a, cebpa, hsp90aa1.2, ccm2, hcrt, fgf1a, pcdh15a, ifng1r, sdc4, cyp19a1a, inpp5d, cybb, ponzr1, adgrg1, fosl2, cxcl11.8, tmem41b, wasb, ptmaa,
aicda, gadd45ba, cc2d2a, cap1, mboat4, nphs1, hsp70.3, jdp2b, fosab
